# Mesenchymal cell, Blood

Organism: Homo sapiens
Source: CellMarker 2.0
Tissue: Blood
Condition: normal

Marker genes (2):
- VIM (vimentin): experiment (PMID 33491069)
- CDH2 (cadherin 2): experiment (PMID 33491069)

Cell Ontology: CL:0008019
Papers: Proficiency Testing to Assess Technical Performance for CTC-Processing and Detection Methods in CANCER-ID. Clinical chemistry 2021 (PMID 33491069)
